Organism: Homo sapiens
Source: Probes & Drugs

Targets (5):
- GRIA4 (glutamate ionotropic receptor AMPA type subunit 4): cellular pActivity 6.18
- GRIA2 (glutamate ionotropic receptor AMPA type subunit 2): cellular pActivity 7.21
- GRIA3 (glutamate ionotropic receptor AMPA type subunit 3): cellular pActivity 6.36
- GRIK1 (glutamate ionotropic receptor kainate type subunit 1): cellular pActivity 7.83
- GRIA1 (glutamate ionotropic receptor AMPA type subunit 1): cellular pActivity 7.46

Compound: (S)-5-BROMOWILLARDIINE
